# PMC7498599-41467 2020 18508 MOESM11 ESM.xlsx-4cell CTCF-Unnamed 1 CTCF

Organism: Homo sapiens
Source: Enrichr library Rummagene transcription factors
Set type: gene sets mined from supplementary tables of open-access papers
Resource: https://rummagene.com/

Genes (1221):
STMN4, TSSK3, EPHB3, KLF4, NEFM, FABP5P3, PSMD13, ACP7, ATXN1L, PSMD6, ERLEC1, SRPX, PHC3, FHIP1A, SLC22A3, STK39, ROR2, XKRX, RIOX2, LYRM4, HIGD2A, SEC31B, PDE2A, SLC25A38, OSBPL6,
EGLN1, ANKRD13B, TNPO1, CALHM3, BIRC6, ALDH7A1, CPSF1, GM2A, GCNT3, RNF14, TMEM132C, ATL2, SMG7, LSG1, RAB2B, PEX26, FBXL6, ACTR8, ELF2, GSTM5, DCAF17, HIF3A, ATP6V1A, INTS10, SLC36A1,
FAM219B, MADCAM1, TRIM28, SEC22C, DTNB, ABHD11, TNNC1, IGF2BP2, PPTC7, VPS4A, LETMD1, UNC5C, DLEU7, RAB31, CLINT1, DPY19L2P1, LINGO1, GOLGA2, PDE4A, POLR3B, RELL1, SPATA2, GGH, ZIC2, CCIN,
NELFA, ZNHIT1, TMEM45B, TDRD9, SPSB4, GMPS, BEX2, CCDC59, ELOVL2, HNRNPA1L3, GANAB, HYI, NFKB2, RHPN1, ST8SIA5, RPL39, GGPS1, RCAN1, B3GLCT, FBXO36, ARF6, HPF1, LCORL, SAFB2, MRPS16,
AURKAIP1, TARS3, CBL, VPS37D, MROH1, IGF2BP1, HEATR5A, UGDH, MXD1, LZTR1, WLS, YARS2, ATOSB, CDC42EP4, SUCLG2, TNNT3, WDR73, MEX3B, TXNDC9, GUSB, HCRTR2, LGI4, SLC25A40, TEKT5, FGFBP3,
ACBD6, FOXE1, DCTD, UNC13B, ARL4A, TPRG1L, MRPL23, COMTD1, TRIM34, CNP, PRAM1, SLC25A5, CLTB, RPS5, SELL, ELAVL3, TMEM179B, RMDN2, DTD1, RNF152, CRYBB2, CRISP2, GRIA4, SLC52A2, STOX2,
PUS7, DNASE2, RIPK4, ZPBP, PNMA8A, ANKRD40, NR6A1, KLC3, SNCB, ST3GAL1, MICAL2, FKBP1C, SNAPC4, GRAMD1C, KIF20B, ADCK1, CARMIL2, CAMKMT, NDUFA6, COX6A1, LIMD1, FKBP1A, TMEM14A, DPYSL3, ZNHIT2,
TFDP2, PRMT9, WDR7, TTC34, FIS1, CNNM2, CLSPN, PGR, EIF2AK3, DMGDH, ELK3, SLC1A2, STN1, DCAF12, GPR75-ASB3, SAMD4A, TMEM270, HGH1, SLC25A33, PTPA, ALKAL2, NPY, HIC1, ZBTB11, CEACAM5,
DOP1A, HPCA, BCLAF3, CDC42, GALNT9, PCNP, CTNNBL1, REXO4, CDK14, GSG1L, CRTAC1, NCOA2, CACNB3, SETX, ZSWIM6, LAMC1, BZW1, KBTBD4, FOCAD, SLC25A36, SNX19, KCTD8, EIF3F, SIRT6, MAP2K2,
PIGO, SLC30A1, CDK19, CDH6, GLO1, NECTIN2, MAGEB2, TBC1D2, SMG8, TIMM22, FAM135B, DMTN, PRKD1, EWSR1, GPBP1, PRR14, SCARA5, SAP25, DDAH2, MPP7, CASZ1, SP1, EEF1A1P5, RAD18, NSUN3,
ACACA, LONP1, PSG4, AKTIP, RAB1C, KCTD5, YARS1, DNTTIP2, ARHGEF40, ALKBH1, KMT5C, NID1, TP53BP2, AMZ2, TCAF2C, NUCKS1, ZFP28, LPAR3, NR2F2, SLC35E4, BCL9L, DIABLO, TUSC1, RPS9, FHOD3,
CD63, RPL36A, ZNRF2, MCM7, FBXO4, VCAN, SIRT3, ERRFI1, CEACAM6, RACK1, HPS3, VWA3B, NAMPT, ARHGEF12, RPP14, AGFG1, PABPC4, CIB2, YOD1, FOXRED1, DDX20, EFNB2, GPR155, MPZL3, ODR4,
CLDN10, KLF16, WDR82, P2RX4, RAPGEFL1, MAST3, EZR, GMCL2, LIPA, H3-3A, UBR3, BMPER, AAAS, MAGEB4, NDUFB4, LY75, PCP4, ZNF212, GAR1, PPOX, TMEM215, NISCH, MZF1, TBC1D30, PCSK7,
ALOXE3, LY6G5C, ASB3, PDE5A, RFFL, NMNAT1, SLIRP, SH3GLB1, LINGO3, CCDC167, GLRX2, ABCF3, RGS16, SDHB, SPP1, NEIL2, PPP3R1, PAG1, EFNB1, PSG7, GNA11, CCDC71L, RAB33B, HS6ST3, GREM1,
KIF16B, NCAPD3, KDM7A, PRELID3A, COMMD1, RASGEF1C, TBC1D24, NEO1, WDR83, CHAC2, SYBU, SLC6A5, SCIN, ARPC5, DNAJB14, ARID1B, SETD3, CCT6A, UQCRC1, KITLG, BCAP31, NFU1, ZNF397, EXOSC8, HS3ST2,
ZNF503, CEACAM7, SPIN1, AP4M1, FXN, SPRY1, MIEN1, DES, SP2, RPL11, KCNA3, NXNL2, IL12B, RILPL2, PLEKHG4, TMED4, JAM2, SMIM32, IRS2, PNPLA6, NOG, FBXW5, MMAA, NETO1, FLVCR2,
PDIA4, TPD52L2, STK10, KNL1, ADARB2, DNM1, TPBG, PRR7, KCNA4, SNRPD2, PDS5B, SLC11A2, SMAGP, CCDC142, ADAP2, DCTN1, LRRC14B, GOLGA7B, ZFX, ECE2, FZD8, RAPGEF2, RANBP9, EEF1AKMT3, RBBP6,
SGSM2, ABCC5, CYP7B1, PTCH1, HOXB5, TRMT44, FHOD1, BRF2, CAVIN3, NDUFS3, GOLGA4, MARK3, CALM2, SLC12A2, THBS1, ARRDC1, SLC2A4, RHOF, FIG4, CDK13, TLCD1, CPNE1, SELENOO, GKAP1, DUS1L,
G3BP1, P4HB, HIGD2B, RASEF, FBXW4, NPPB, TSC22D2, BEST1, GABBR2, ASF1A, UBA3, ECHDC2, CADM1, ATF3, CHD1L, HPCAL1, WDR87, DSEL, MEI1, POU4F2, TPPP3, BANK1, RHBDD3, SRCIN1, PAPSS1,
NPLOC4, BMP3, TRAPPC5, KCTD15, CASP8, USP27X, WDR1, PCGF3, MARCKSL1, GHR, COMT, GRK5, NFKB1, JADE1, MTMR7, PIGL, PPIB, SLC39A14, LZIC, HEMK1, KLHL12, RALGAPA1, PLK2, ACACB, ARHGEF39,
GUCY2D, SLC4A7, AMDHD1, PIAS3, ULK1, FUT4, SLC12A9, ABCA2, ACBD4, COPB1, PRDM1, SPTBN4, TRAPPC14, BCL6B, PGM1, TBC1D25, FOXO3, HAUS7, ZNF438, NYAP1, SCAP, PRKCA, PIK3R5, TBR1, KCNIP3,
CMTM4, BCKDK, EMC6, SPRYD7, FZD5, PSG8, VPS26B, CACHD1, PILRB, TMPO, SS18L1, SYNM, LRP1, FERMT3, SENP1, SLC1A6, SMARCC2, STXBP3, PREP, SLC15A3, TRADD, BEND7, PCTP, PTBP3, ESS2,
SAMD4B, ZNF335, SBF2, SSH2, FNBP4, TRIM52, FAM124A, CUX1, CIC, MAP3K21, RP9, ITGB5, XYLB, RAB1B, RAB40B, NDUFB2, SEMA6D, WNT11, SERTAD4, TAMM41, TRAP1, TAF1B, MAP1A, BNIP1, CA13,
RABGGTA, DDX59, PSG6, TFEB, EXT2, SUFU, FITM2, EID2, PLXNB3, CSK, FAM78B, TOR1AIP2, RIMS4, ITPK1, LIFR, UPB1, ARHGEF4, CHODL, NFATC1, SHC2, FAXC, KLF14, RSAD1, CATSPERD, CFAP97D1,
MOCS2, ANAPC13, LUC7L, RRP1, FBXO33, GINS4, ZC3H10, TMEM92, FAM20A, MAPK8, GSTM1, AMOTL2, LOXHD1, NRXN3, FOXG1, IKZF1, LPIN2, TMCC2, MEIS2, PLAG1, RPRD1B, TIPARP, TAP1, TSC22D3, EPRS1,
APBB2, ZC3H14, PDCL, SNX25, WDFY2, RFX5, RHOV, ZPR1, NSFL1C, MAIP1, DKK2, RNF139, NPTX2, PLXNB2, HOXA1, PRRX1, FAM149A, ZNF341, MRPL12, ITGAV, CAPZA2, CBLB, SLC25A13, DEGS2, ACBD5,
RASSF9, HNRNPA1L2, EEF1A1, CHRM1, NCAPG, TCL1A, ZNF582, RAB3A, PAPOLG, PFDN4, TSPAN12, FBXO41, CDC42EP2, MSRB3, MRPL38, TMEM165, AMD1, RNF214, PDCD4, KATNBL1, LLGL2, MCEE, DUOX1, PFKFB3, SMC4,
RNF217, RAB40A, PTH2R, RUFY4, SLC52A1, WHRN, DNAJC16, TRIQK, ISOC1, MREG, LRWD1, ELOVL7, SHCBP1L, FAM241B, FAM20C, HIGD1C, HMCN1, EFHC1, TYK2, RNF135, NEGR1, HNRNPLL, REV1, RAB3IP, CWC15,
FLAD1, TIMM17A, CERKL, NAB1, SPOCD1, COA7, PPP1R3B, NSG1, RPS4X, REX1BD, GUCY1A1, SASH1, POR, ADRA1D, POP7, EP300, PMS2, MB, CALB2, F2R, B3GALT4, ALKBH7, FGF18, KLHL29, RNF215,
NIPSNAP2, WWC1, SH3BGRL3, GAS2, ARB2A, THBD, SV2C, THAP12, HHIP, MPHOSPH10, KCNC1, HINT3, RHEB, FAT4, NOC3L, PLPPR5, APLP2, HOXC10, PCBP3, BLVRB, VPS16, APBA1, OGDH, DLK2, CYP1B1,
S100B, PPP1R9A, FGF20, ALAD, NT5C3B, DIP2B, FSTL1, CTSD, SIX5, CSTF2T, EXOSC10, SFRP4, SLC35H1, NOP14, CYRIA, RPIA, KCNQ3, FADS3, CEBPD, RBPJL, MEGF10, HNRNPA1, CDC37, RALB, NHSL1,
KHSRP, DPY19L1, ZBP1, CDK6, SPRED1, CEP63, ZBTB46, CYP24A1, PSMB9, SPOCK1, CYB5A, CHN2, RFC4, LY6G6C, REEP3, H3-5, ARL2, SLC36A4, SNX8, SRPRA, RNF39, MPST, MED31, PSG3, USB1,
UBASH3B, TBX3, ABCC10, FXYD5, DIPK2A, CNPPD1, HNRNPDL, ZDHHC14, ZNF521, STK24, HTT, INSIG1, SULF2, KLHL10, PM20D1, FRG1, UBE2V2, MSANTD3, ABR, SLIT2, DNMT3B, ANKRD52, RSBN1L, KGD4, CDC42BPG,
PPP4R3B, FRS3, EGR4, ARHGEF38, PLCD3, AKAP12, VIPR1, RETREG2, HOXB9, CD244, MLXIP, C8G, ENAH, GBX2, SH3GL1, TRPC4AP, PLEKHH3, TPD52, FSCN1, RCN1, SLC41A2, TMPRSS12, SEZ6, ITPRIPL2, GMCL1,
IFFO2, CAD, EPN2, RRAGC, WBP4, CLCN5, AP4B1, GINS2, TRMO, SOCS2, RPP25, CA2, ZNF367, OCRL, MUC1, BCL7A, NTRK1, GPR37, MIF, SNX30, SAAL1, GRK4, PRKAG2, TMEFF2, CCL24,
TMEM231, NEUROG1, ZNF532, DHX34, GPHN, RAB26, LYPD1, CTCFL, KDM6B, BHMT2, DYNC1LI2, EPO, STOX1, HNRNPH1, MARK4, CEACAM1, ABCF1, HPS6, DUSP10, PGAP2, TUT4, CCDC126, ALG5, GADD45B, ELL,
VAMP8, SLC7A7, ARF1, DBF4, CPNE9, CHST2, EPHA4, DCAF10, ACHE, DCHS2, SYT7, DTWD1, MICU3, COQ10B, NUP160, PREPL, ATP8A2, PPP2R1A, CDS1, ARID4B, FAM229A, TACC1, YY1, SLC22A5, LIMK2,
CDON, CCDC182, COX14, FAM107A, WDR81, LAT2, TOX4, NPC1, RCC1, AMMECR1, NIPBL, ABRAXAS1, TOMM6, LY75-CD302, ARHGEF17, AP4E1, ENOPH1, TAX1BP3, MYO5A, SLC39A7, CD2BP2, MAEA, TCAF2, KDR, SRSF11,
NFIB, SLC9A5, SAP30L, ZGLP1, TCAF1, PRIM2, MICAL1, SEPTIN10, DENND1C, DHRS7B, LEMD3, PHKG1, FREM2, ADAM8, ZNF746, TRIM36, DUOXA1, MDM2, DNAH2, OR51B4, CYBC1, METTL8, SLC5A5, BEND6, MATCAP1,
TRIP11, CTF1, ATP6V0D2, RELB, ATG4D, GTF2I, MOGS, SBNO2, TOM1L1, MRPL17, TMEM185B, SYPL2, SOCS1, ZNF3, SOS1, WDR18, RAMP2, DEGS1, UVSSA, LARP1, UBE2K, MEIOB, ASIC2, ARHGEF7, RAB4A,
BCL7C, MCM10, LTBP4, TBCB, YWHAQ, RIC8B, ALDH3A2, PCBP2, MAGEB1, RAD52, MUTYH, CBX5, AIMP2, MYO1D, RAB40AL, KCNH1, TUFM, CSNK1D, PDHA1, PLSCR3, MTRES1, WWOX, PSG9, VSTM2L, TFAP2A,
PHGDH, DPY19L2, MARCHF4, PFKM, ABCA7, KCNK13, CCL17, ZNF182, PLLP, LAMC3, CNIH3, USP4, TRABD2B, MRPS24, CCDC63, INO80, ADRA1A, JAK1, NARS1, SESN3, RBM15B, NBEAL1, CDKAL1, ANKRD46, CTTN,
GP1BB, METTL25, LATS1, ALG3, WDR83OS, CARM1, DCAF15, FDX1, ZNF667, SOX30, FABP5, MAPK8IP3, NOL12, NRP1, EPC1, CHID1, PSMD2, KAZN, KCNMB3, SPATA2L, CRAT, PHF1, MESP2, NPR2, NCOR1,
NEK8, AGPAT3, RDM1, PERM1, BEX1, EIF2B2, BCL2L1, UACA, FKBP2, ADCY2, INSRR, GSTM3, NECAB3, PKP4, TYW5, LPIN3, RAB27A, DNPH1, PRRX2, TMTC2, DEFB123, ZDHHC9, ADAMTS9, STAG2, MRPL50,
PSG1, DNAH11, ABL1, PFKFB4, GOLGA5, TIGD3, ESM1, ABCC1, ACTG2, TSFM, RHOBTB1, N4BP2L2, NDRG4, PLXDC2, PTGR3, WNT7B, NEMF, KLHL40, ANKRD50, PRKAB1, LRRC10B, CHCHD7, FXR2, LRRC55, GABPA,
P4HA2, TARBP1, NDUFB7, RRP15, C2CD4B, LMF2, CASP9, PIGC, DPY19L2P2, CPT1A, PABPC4L, REEP5, CDC42SE2, HOXA5, DPH1, DKK1, COX20, ARNT, GAREM2, PWWP2A, PTPRN2, MYOCD, ZNF706, MAT2B, CDC6,
UNC5CL, SLC35B2, DIP2C, VAV3, NCAPH2, NAA20, TMEM170A, MED4, QPCTL, PSMA7, HMGA1, GIT1, SRSF9, PYGO1, LRATD1, PRRG3, UPK1A, DUSP3, UBE2G1, ZNF687, ZBTB39, AIFM3, NAA50, CNIH1, RHOC,
IGF1R, SLITRK1, SRGAP1, ATP5PF, PI4KB, SAMD14, REPIN1, FMNL2, NHEJ1, PHLPP1, ABHD1, NFATC2, CELF3, CHSY3, RASL12, TARDBP, ZNF593, RBM12, JADE3, MED15, SLC25A31, NWD2, PCED1A, ARHGAP39, MCFD2,
NHSL3, COPS7B, MYO5B, PCIF1, MBP, OTX1, PLPP5, MED6, DCLK2, PLK3, PSMB11, LRRC59, TNFRSF21, CDC73, SCAF11, RBM7, PRPF18, CEMIP2, RPL36, PFKFB2, SLC25A41

Study: PMC7498599
